GO term: cellular response to osmotic stress
Species: Xenopus laevis
Database: Gene Ontology annotations
Description: Any process that results in a change in state or activity of a cell (in terms of movement, secretion, enzyme production, gene expression, etc.) as a result of a stimulus indicating an increase or decrease in the concentration of solutes outside the organism or cell.
Identifier: GO:0071470
Synonyms: cellular osmotic response; cellular osmotic stress response
Parent terms: is a response to osmotic stress; is a cellular response to chemical stress; is a cellular response to abiotic stimulus
Aspect: biological process
Evidence codes: ISS sequence or structural similarity

Genes annotated directly (1):
- lrrc8e.L (leucine rich repeat containing 8 VRAC subunit E L homeolog): acts upstream of or within, ISS
